abolished epigenetic heterochromatin inheritance
Schizosaccharomyces pombe, PomBase single-locus phenotype annotations

A phenotype in which a region of the genome that is normally stably assembled and maintained as heterochromatin over successive generations entirely loses heterochromatic structure.

Identifier: FYPO:0007376
Synonyms: abolished epigenetic heterochromatin propagation; abolished epigenetic inheritance of heterochromatin
Parent terms: is a abnormal epigenetic heterochromatin inheritance

Genes whose perturbation gives this phenotype (15):
- clr3 (class 2 histone deacetylase Clr3): clr3delta (deletion, reporter gene assay) PMID:41786738
- clr4 (histone lysine H3-K9 methyltransferase (Suv39) Clr4): clr4-I418P (amino_acid_mutation, Not assayed or wild type, reporter gene assay) PMID:28682306; clr4-W31G (amino_acid_mutation, Not assayed or wild type, reporter gene assay) PMID:28682306; clr4-F449Y (amino_acid_mutation, Not assayed or wild type, reporter gene assay) PMID:28682306
- dpb3 (DNA polymerase epsilon Dpb3): dpb3delta (deletion, reporter gene assay) PMID:39094570
- dpb4 (DNA polymerase epsilon subunit Dpb4): dpb4delta (deletion, reporter gene assay) PMID:39094570
- fft3 (protein Fft3): fft3delta (deletion, reporter gene assay) PMID:39094570
- hht1 (histone H3 h3.1): hht1-K14R (amino_acid_mutation, Not assayed or wild type, reporter gene assay) PMID:41786738
- hht3 (histone H3 h3.3): hht3-K9R (amino_acid_mutation, Not assayed or wild type, reporter gene assay) PMID:41786738
- mcm2 (MCM DNA helicase complex subunit Mcm2): mcm2-2a (amino_acid_mutation, Not assayed or wild type, reporter gene assay) PMID:39094566; mcm2-G221V (amino_acid_mutation, Not assayed or wild type, reporter gene assay) PMID:39094566
- mrc1 (claspin): mrc1delta (deletion, reporter gene assay) PMID:39094566; mrc1delta (deletion, reporter gene assay) PMID:39094570; mrc1-M755A,F758A,L774A (amino_acid_mutation, Not assayed or wild type, reporter gene assay) PMID:39094570; 10 more
- pds5 (sister chromatid cohesion factor Pds5): pds5delta (deletion, quantitative PCR) PMID:31278118
- pob3 (histone H2A-H2B chaperone, FACT complex subunit Pob3): pob3delta (deletion, reporter gene assay) PMID:39094570
- pol1 (DNA-directed DNA polymerase alpha catalytic subunit POL1): swi7-2A (amino_acid_mutation, Not assayed or wild type, reporter gene assay) PMID:39094566
- snf5 (SWI/SNF complex subunit Snf5): snf5-CDx2 (fusion_or_chimera, Not assayed or wild type, reporter gene assay) PMID:39096900
- swi1 (replication fork protection complex subunit Swi1): swi1delta (deletion, reporter gene assay) PMID:39094570; swi1-delta832-894 (partial_amino_acid_deletion, Not assayed or wild type, reporter gene assay) PMID:39094570
- swi3 (replication fork protection complex subunit Swi3): swi3delta (deletion, reporter gene assay) PMID:39094570
